Organism: Homo sapiens
Source: Enrichr library Rummagene signatures
Set type: gene sets mined from supplementary tables of open-access papers
Resource: https://rummagene.com/

Labelled down (608):
AADACL4 ABCA13 ABCB11 ABCC4 ABCC9 ABI1 ABLIM3 ACSL5 ACTR3B ADAMTSL1 ADCYAP1 ADIPOQ ADM AFAP1L1 AGPAT2 AHNAK2 AK1 AKAP8 AKT3 ALDH1A2 AMD1 AMER2 AMFR AMIGO2 AMY1A
AMY1B AMY1C AMY2A AMY2B ANGPT2 ANGPTL1 ANK3 ANKMY1 ANKRD31 ANTXRL AQP5 ARG2 ARHGAP42 ARL2BP ARRDC1 ASB9 ASCL3 ASH1L ATP12A ATP13A4 ATP13A5 ATP2B4 ATP5MC1 ATP5MF ATP5PO
ATP6V0D2 ATP6V1C2 ATXN7L1 AUTS2 AVL9 B3GALT2 B4GALNT3 BLVRA BOC BPIFB4 BRD8 BSG BTBD3 C1QTNF6 C2CD5 CA2 CA4 CAB39L CALD1 CAMK1D CAPN1 CAPN3 CAPN5 CASP1 CBR1
CCDC3 CCDC40 CCDC80 CCK CCNG2 CCNL1 CCP110 CD109 CD200 CD44 CD81 CDH19 CDH4 CDH5 CDKL2 CDO1 CDR2 CDS1 CEMIP CEP170B CFAP43 CFC1 CFC1B CHADL CHODL
CHRDL1 CHRFAM7A CHRNA7 CHRNA9 CIB1 CLDN15 CLDN5 CLDN8 CLEC16A CLEC3B CLOCK CLU CMTM3 CNMD CNNM2 CNTN5 CNTNAP5 COCH COL11A1 COL12A1 COL1A1 COL1A2 COL24A1 COL3A1 COL4A2
COL4A6 COL5A1 COL8A2 COL9A1 COMP CORO7 CPD CPM CPN2 CPNE8 CPT1A CRAT CRISP2 CRISPLD1 CSF1R CSGALNACT1 CSRNP1 CSTF2 CTBS CTSE CTSS CTTN CUTA CWH43 CYB5R5
CYLD CYP27A1 CYP2J2 CYP4V2 CYTL1 DCN DCP2 DCXR DDX28 DDX50 DENND4A DHRS4 DHRS4L1 DHRS4L2 DIPK1B DIPK1C DISP1 DNAH9 DNAJC3 DNASE1L3 DNM1L DOCK5 DOCK8 DOK7 DOP1A
DOP1B DPP10 DPP4 DSCAM DUSP19 E2F7 EDARADD EDNRA EDNRB EEIG1 EFCAB14 EGFL6 EIF4ENIF1 ELOVL7 EMP1 EPB41L3 EPG5 EPHA7 EPHB6 EPHX1 EPS15 EPYC ERO1B ESRP1 EXOSC5
EYA2 F8 FABP3 FAM114A1 FAM13A FAM204A FAM3B FANCA FAP FAS FBLN5 FBXO34 FEZ1 FHL2 FKBP5 FLI1 FLNB FRMD4B FZD6 G0S2 GAB2 GAB4 GADL1 GALE GBGT1
GCAT GCHFR GCLC GGT7 GLA GLYR1 GNG4 GNL3 GOLIM4 GPM6A GPR160 GPR162 GPRC5B GRIK1 GSN GSTA1 GSTA2 GSTA3 GSTA5 GTPBP1 GUCY1A1 HAPLN1 HBE1 HDAC10 HDAC3
HEBP1 HIGD2A HIGD2B HIP1R HMOX1 HNMT HPCAL4 HS6ST3 HSCB HSD17B7 HSPG2 HTRA3 HYAL1 IGFBP4 IGSF10 IGSF21 IL15 IL23R IL4 INPP5J INTS12 INTS9 IP6K2 IRF4 ITM2C
ITSN2 JAKMIP2 KCTD10 KCTD4 KDELR3 KIAA0040 KIFBP KIT KIZ KLF2 KLF9 LAMA2 LAMB1 LAMC2 LCN8 LDB2 LGALS3 LIMCH1 LOXL1 LPAR6 LRFN5 LRIG1 LRP2 LRP2BP LRP3
LRRC4C LRRK2 LRRTM3 LSG1 LSM11 LUM LY6E LYPD6B MAN1A1 MAN2B2 MAP2K2 MAP2K4 MAPK12 MARF1 MAST2 MAST4 MBOAT2 MCTS1 MERTK METTL9 MFGE8 MGLL MGP MICOS10-NBL1 MMP23B
MON1A MORN4 MPP3 MRM3 MRPL3 MRPL32 MT4 MTM1 MTMR10 MTMR3 MYNN MYOF MYT1 N4BP2L1 NAA38 NACAD NBL1 NCF4 NEXMIF NEXN NFE2L1 NFXL1 NGFR NHLH1 NHLH2
NID1 NIPA1 NKX6-1 NLGN1 NLK NMRAL1 NOC2L NOTCH2 NPLOC4 NPNT NRBP2 NRIP3 NSUN3 NT5C2 NTM NTPCR NUTF2 NXPH3 OC90 OCLN OGFRL1 OGN OLAH OLFML2A OLFML2B
OLFML3 ORMDL1 OSBPL5 OSGEPL1 OTOA OTOP1 OTX2 OXCT1 OXSR1 P3H2 PABIR1 PANK4 PAPSS2 PCDH9 PDAP1 PDE3B PDE5A PDGFD PDGFRA PDHA1 PDK4 PFKM PIK3AP1 PIK3R1 PITX2
PLBD1 PLEKHB1 PLN PLOD1 PLXNB2 PLXNC1 PNO1 PNPLA2 PODN POFUT1 POLR2I POP5 PPL PPM1J PPP1R3B PPP1R9B PRELID1 PRELP PRNP PRPSAP1 PRR5 PRRG4 PRSS23 PSAP PSMG4
PTGS2 PTH1R PUSL1 PXDN PYGB PYROXD1 RAB40A RAB40AL RAB40B RAB6A RAB6C RAB6D RAC2 RAPGEF1 RASAL2 RASSF2 RASSF9 RBFOX2 RBPJL RCAN1 RELN RET RETSAT RFTN2 RGL1
RGS3 RGS5 RHPN2 RHPN2P1 RIPPLY2 RNF126 RNF7 RPAP2 RPE65 RPP25 RPS14 RPS6KA2 RSPH9 RSPO2 RXFP1 S1PR3 SAFB SALL1 SAMD4A SBNO2 SCN2A SDC2 SDR16C5 SDR42E2 SEC11A
SELENOP SEMA7A SENP8 SERPINA10 SERPIND1 SERPINF1 SERPINF2 SF3B4 SFMBT1 SFRP1 SHANK2 SLC12A8 SLC16A10 SLC16A13 SLC16A5 SLC17A6 SLC22A4 SLC24A2 SLC25A33 SLC31A2 SLC35E3 SLC35F3 SLC39A12 SLC41A3 SLC4A9
SLC6A1 SLC6A15 SLC6A6 SLC6A9 SLC7A10 SLC7A3 SLC9A3 SLC9B2 SLCO4C1 SLCO5A1 SLIT2 SLITRK4 SMPDL3B SMPX SNTB1 SNTG1 SNX10 SOD3 SPATA2L SPON1 SPON2 SPRED2 SSPN ST6GALNAC6 STAT1
STIM1 STK10 STK3 STX19 SUCLG1 SUCLG2 SULF1 SULT1B1 SULT1E1 SURF4 SYNGR3 SYNM TACSTD2 TAL1 TCF21 TCF7L2 TCTN1 TFIP11 TFPI2 TGDS TGFBI THPO THSD4 THSD7A TIAM2
TIMP2 TJP3 TMC1 TMEM120A TMEM14A TMEM178B TMEM213 TMEM222 TMEM229B TMTC1 TNFAIP6 TNFSF10 TNKS TNMD TOGARAM2 TRABD2B TRAK1 TRMT61A TRPC3 TSHZ2 TST TTC9 TTYH2 TWIST1 TXNL1
TYR UBAP2 UBN1 UBP1 UGT2A3 UMPS UNC5C USH2A UTP25 UTRN VCAN VILL VNN1 VRK1 VWF WAPL WDR1 WIF1 WLS WWP2 XK YARS1 YLPM1 ZBTB16 ZDHHC2
ZDHHC23 ZFP91 ZGPAT ZIC1 ZNF384 ZNF488 ZNF592 ZZEF1

Set: PMC4924856-pone.0157768.s010.xls-72h Vs 0H Dn 0 6-Gene Symbol
Study: PMC4924856
